nuclease activity (GO:0004518)
Caenorhabditis elegans, WormEnrichr library GO Molecular Function GeneRIF

Set type: genes linked to the term through PubMed papers that mention both

Genes (12):
cps-6, crn-4, crn-5, dcr-1, drh-3, ire-1, lem-3, mrt-1, rad-51, rfs-1, rip-1, tsn-1
